Organism: Schizosaccharomyces pombe
Source: Gene Ontology annotations
Aspect: cellular component
Evidence codes: IEA electronic annotation

Genes annotated directly (2):
- lsm4 (U6 snRNP-associated protein Lsm4): part of, IEA
- smd1: part of, IEA

Further genes annotated to more specific terms (59):
- prp40 (U1 snRNP-associated protein Prp40)
- usp102 (U1 snRNP-associated protein Usp102)
- sap114 (U2 snRNP-associated protein Sap114)
- prp10 (U2 snRNP-associated protein SF3B1)
- snu13 (U3 snoRNP-associated protein Snu13)
- lsm8 (U6 snRNP-associated protein Lsm8)
- prp3 (U4/U5/U6 small nuclear ribonucleoprotein complex subunit Prp3)
- spf38
- smb1
- prp1
- lsm5 (U6 snRNP-associated protein Lsm5)
- lsm7 (U6 snRNP-associated protein Lsm7)
- sap49 (U2 snRNP-associated RNA-binding protein Sap49)
- msl1 (U2 snRNP-associated protein Msl1)
- usp103 (U1 snRNP-associated protein Usp103)
- snu23
- ubp10 (ubiquitin C-terminal hydrolase Ubp10)
- smd3
- prp38 (U4/U5/U6 small nuclear ribonucleoprotein complex subunit PRP38)
- lsm6 (U6 snRNP-associated protein Lsm6)
- snp27 (U4/U5/U6 small nuclear ribonucleoprotein complex subunit)
- sap62 (U2 snRNP-associated protein Sap62)
- lsm3 (U6 snRNP-associated protein Lsm3)
- lea1 (U2 snRNP-associated protein Lea1)
- sap10 (splicing factor 3B)
- cwf10 (GTPase Cwf10)
- prp12 (U2 snRNP-associated protein)
- usp107 (U1 snRNP-associated protein Usp107)
- SPOM_SPAC22E12.02 (splicing factor, WW domain -binding Rbm42)
- cwf29 (RNA-binding protein Cwf29)
- prp39 (U1 snRNP-associated protein Prp39)
- lsm2 (U6 snRNP-associated core protein)
- prp28 (U5 snRNP-associated protein Prp28)
- rna4 (Prp4 family U4/U5/U6 small nuclear ribonucleoprotein complex subunit)
- smg1
- usp109 (U1 snRNP-associated protein Usp109)
- prp31
- spp42
- usp108 (U1 snRNP-associated protein Usp108)
- prp2 (U2 small nuclear RNA auxiliary factor small subunit, U2AF-59)
- sme1
- sap14 (Pre-mRNA branch site p14-like protein)
- snu66 (U4/U5/U6 small nuclear ribonucleoprotein complex subunit Snu66)
- prp18 (U5 snRNP-associated protein Prp18)
- sap61 (U2 snRNP-associated protein sap61)
- luc7 (U1 snRNP-associated protein Luc7)
- sap145 (U2 snRNP-associated protein Sap145)
- lin1
- prp24 (RNA-binding protein Prp24)
- smd2
- ini1 (RING finger-like protein Ini1)
- brr2
- smf1
- dim1
- usp101 (U1 snRNP-associated protein Usp101)
- aar2 (U5 snRNP-associated protein Aar2)
- SPOM_SPBC11C11.01 (U2-associated protein)
- cxr1 (splicing factor Cxr1)
- uap2 (U2 snRNP-associated protein Uap2)

GO term: spliceosomal snRNP complex
A small ribonucleoprotein complex involved in formation of the spliceosome.
Identifier: GO:0097525
Parent terms: is a small nuclear ribonucleoprotein complex
Child terms with annotated genes: U5 snRNP (23); U1 snRNP (17); U2 snRNP (30); U4 snRNP (6); U6 snRNP (8); spliceosomal tri-snRNP complex (30)
